Organism: Homo sapiens
Source: DisGeNET, all sources
Class: Disease or Syndrome

Score below 0.1, mostly text-mined (15):
IL6, CSF2, IL1B, CXCL10, INPP5D, CXCL9, MMP9, PECAM1, CCL11, VEGFA, LAT, FOXP3, MIR132, MIR155, MIR223

Disease: Stromal keratitis
UMLS: C1318020
